Organism: Homo sapiens
Source: miEAA, GO Annotations indirect mature

microRNAs (264):
hsa-let-7c-5p, hsa-miR-1-3p, hsa-miR-103a-3p, hsa-miR-105-5p, hsa-miR-106a-3p, hsa-miR-106a-5p, hsa-miR-106b-3p, hsa-miR-106b-5p, hsa-miR-107, hsa-miR-10a-5p, hsa-miR-10b-5p, hsa-miR-1200, hsa-miR-1228-3p, hsa-miR-1236-3p, hsa-miR-124-3p, hsa-miR-1245a, hsa-miR-1245b-3p, hsa-miR-1250-3p, hsa-miR-125a-5p, hsa-miR-125b-5p, hsa-miR-1275, hsa-miR-1277-5p, hsa-miR-128-3p, hsa-miR-1281, hsa-miR-1287-5p,
hsa-miR-1295b-5p, hsa-miR-1304-5p, hsa-miR-1305, hsa-miR-130a-3p, hsa-miR-130a-5p, hsa-miR-130b-3p, hsa-miR-141-3p, hsa-miR-142-3p, hsa-miR-142-5p, hsa-miR-144-3p, hsa-miR-145-3p, hsa-miR-149-3p, hsa-miR-151a-3p, hsa-miR-152-3p, hsa-miR-153-3p, hsa-miR-153-5p, hsa-miR-155-3p, hsa-miR-155-5p, hsa-miR-16-5p, hsa-miR-17-3p, hsa-miR-17-5p, hsa-miR-181a-5p, hsa-miR-181b-5p, hsa-miR-181c-5p, hsa-miR-182-5p,
hsa-miR-183-5p, hsa-miR-185-5p, hsa-miR-18a-5p, hsa-miR-190a-3p, hsa-miR-190b-5p, hsa-miR-1912-3p, hsa-miR-192-3p, hsa-miR-193a-3p, hsa-miR-193b-3p, hsa-miR-195-5p, hsa-miR-198, hsa-miR-19a-3p, hsa-miR-19b-3p, hsa-miR-200a-3p, hsa-miR-200a-5p, hsa-miR-200b-3p, hsa-miR-200c-3p, hsa-miR-200c-5p, hsa-miR-202-5p, hsa-miR-203a-3p, hsa-miR-204-5p, hsa-miR-205-5p, hsa-miR-20a-3p, hsa-miR-20a-5p, hsa-miR-20b-5p,
hsa-miR-21-3p, hsa-miR-21-5p, hsa-miR-214-3p, hsa-miR-216a-5p, hsa-miR-216b-3p, hsa-miR-217-5p, hsa-miR-218-5p, hsa-miR-22-3p, hsa-miR-221-3p, hsa-miR-222-3p, hsa-miR-2276-3p, hsa-miR-23a-3p, hsa-miR-23b-3p, hsa-miR-24-3p, hsa-miR-2467-5p, hsa-miR-25-3p, hsa-miR-26a-1-3p, hsa-miR-26a-2-3p, hsa-miR-26a-5p, hsa-miR-26b-5p, hsa-miR-29a-3p, hsa-miR-29a-5p, hsa-miR-29b-3p, hsa-miR-29c-3p, hsa-miR-301a-3p,
hsa-miR-301a-5p, hsa-miR-301b-3p, hsa-miR-302a-3p, hsa-miR-31-3p, hsa-miR-3124-3p, hsa-miR-3144-3p, hsa-miR-3153, hsa-miR-3160-5p, hsa-miR-3188, hsa-miR-3190-3p, hsa-miR-32-5p, hsa-miR-3201, hsa-miR-320a-3p, hsa-miR-328-5p, hsa-miR-330-3p, hsa-miR-335-3p, hsa-miR-335-5p, hsa-miR-337-3p, hsa-miR-345-5p, hsa-miR-34a-3p, hsa-miR-34a-5p, hsa-miR-3611, hsa-miR-362-5p, hsa-miR-3652, hsa-miR-3658,
hsa-miR-3663-3p, hsa-miR-3671, hsa-miR-3685, hsa-miR-370-5p, hsa-miR-3714, hsa-miR-376a-5p, hsa-miR-377-3p, hsa-miR-378a-5p, hsa-miR-382-5p, hsa-miR-384, hsa-miR-3910, hsa-miR-3915, hsa-miR-3927-5p, hsa-miR-3928-3p, hsa-miR-3975, hsa-miR-410-3p, hsa-miR-425-5p, hsa-miR-4272, hsa-miR-429, hsa-miR-4324, hsa-miR-4328, hsa-miR-4430, hsa-miR-4447, hsa-miR-4472, hsa-miR-4485-5p,
hsa-miR-449a, hsa-miR-4505, hsa-miR-4525, hsa-miR-4653-3p, hsa-miR-4665-5p, hsa-miR-4723-5p, hsa-miR-4728-5p, hsa-miR-4736, hsa-miR-4776-3p, hsa-miR-4791, hsa-miR-485-3p, hsa-miR-485-5p, hsa-miR-486-3p, hsa-miR-486-5p, hsa-miR-492, hsa-miR-494-3p, hsa-miR-494-5p, hsa-miR-495-3p, hsa-miR-498-5p, hsa-miR-500b-5p, hsa-miR-5010-5p, hsa-miR-5011-5p, hsa-miR-503-5p, hsa-miR-506-3p, hsa-miR-509-3p,
hsa-miR-518c-3p, hsa-miR-519a-3p, hsa-miR-519c-3p, hsa-miR-519d-3p, hsa-miR-520d-5p, hsa-miR-524-5p, hsa-miR-532-5p, hsa-miR-541-3p, hsa-miR-543, hsa-miR-544b, hsa-miR-548ac, hsa-miR-548as-3p, hsa-miR-548av-3p, hsa-miR-548bb-3p, hsa-miR-548d-3p, hsa-miR-548h-3p, hsa-miR-548z, hsa-miR-5680, hsa-miR-5681a, hsa-miR-5688, hsa-miR-5698, hsa-miR-5787, hsa-miR-581, hsa-miR-603, hsa-miR-607,
hsa-miR-6074, hsa-miR-6077, hsa-miR-615-3p, hsa-miR-617, hsa-miR-625-5p, hsa-miR-638, hsa-miR-6509-5p, hsa-miR-6512-5p, hsa-miR-652-5p, hsa-miR-654-5p, hsa-miR-656-3p, hsa-miR-6732-5p, hsa-miR-6733-5p, hsa-miR-6739-5p, hsa-miR-6747-5p, hsa-miR-6752-5p, hsa-miR-6765-5p, hsa-miR-6769a-5p, hsa-miR-6769b-5p, hsa-miR-6778-3p, hsa-miR-6783-5p, hsa-miR-6785-5p, hsa-miR-6802-5p, hsa-miR-6808-5p, hsa-miR-6815-5p,
hsa-miR-6824-5p, hsa-miR-6825-5p, hsa-miR-6826-5p, hsa-miR-6841-5p, hsa-miR-6842-3p, hsa-miR-6842-5p, hsa-miR-6865-5p, hsa-miR-6870-5p, hsa-miR-6880-5p, hsa-miR-6883-5p, hsa-miR-6884-5p, hsa-miR-6885-5p, hsa-miR-6893-5p, hsa-miR-7-5p, hsa-miR-708-5p, hsa-miR-7110-5p, hsa-miR-7111-5p, hsa-miR-718, hsa-miR-744-3p, hsa-miR-758-3p, hsa-miR-765, hsa-miR-7852-3p, hsa-miR-7853-5p, hsa-miR-7856-5p, hsa-miR-802,
hsa-miR-8062, hsa-miR-8069, hsa-miR-8079, hsa-miR-8485, hsa-miR-877-5p, hsa-miR-889-5p, hsa-miR-9-3p, hsa-miR-9-5p, hsa-miR-92a-1-5p, hsa-miR-92a-2-5p, hsa-miR-92a-3p, hsa-miR-92b-3p, hsa-miR-93-5p, hsa-miR-940

microRNA set: regulation of protein kinase B signaling (GO:0051896)
